GO term: HECT domain binding
Species: Homo sapiens
Database: Gene Ontology annotations
Description: Binding to a HECT, 'Homologous to the E6-AP Carboxy-Terminus', domain of a protein.
Identifier: GO:0032399
Parent terms: is a protein domain specific binding
Aspect: molecular function
Evidence codes: IPI physical interaction

Genes annotated directly (1):
- BPY2 (basic charge Y-linked 2): enables, IPI with UBE3A PMID:12207887
